microRNA set: GO0001542 ovulation from ovarian follicle
Species: Mus musculus
Database: miEAA, miRWalk GO mature

microRNAs (15):
- mmu-miR-34a-5p
- mmu-miR-126a-3p
- mmu-miR-146a-5p
- mmu-miR-122-5p
- mmu-miR-301b-3p
- mmu-miR-7b-5p
- mmu-miR-19b-3p
- mmu-miR-297a-5p
- mmu-miR-223-3p
- mmu-miR-26a-5p
- mmu-miR-9-5p
- mmu-miR-195a-5p
- mmu-miR-449a-5p
- mmu-miR-93-5p
- mmu-miR-199a-5p
